Organism: Homo sapiens
Source: Harmonizome dataset TargetScan Predicted Conserved microRNA Targets
Set type: microRNA
Association: target gene-microRNA associations predicted using conserved miRNA seed sequences
Measurement: association by computational motif search

Genes (640):
DLX1, BMF, GCH1, SLC25A44, GABPA, MND1, PPP2R3A, EGLN1, SLC10A7, OVOL2, CX3CL1, SEL1L, SNX2, RASGRP2, LRIG2, EML4, LHX8, LRIF1, TIMM8A, VEGFD, GMFB, RYBP, TNPO2, LHFPL2, TLE1,
PGRMC2, IVNS1ABP, TTC39C, AHI1, TSPYL4, MGAT4A, PIGL, GLYR1, CRMP1, ZBTB38, TTC3, TMCC1, SH2B3, PGRMC1, TCEAL9, ETNK1, PTGS2, SNRPN, CDK19, PRSS54, ASPH, IRF2, GPR85, KCNMA1, CCPG1,
PPARGC1B, DLG3, SNURF, WDR17, C2orf69, WDR1, ID2, NCOR1, INPP5F, NEGR1, STAG3L4, TRIM52, SPTLC2, HMGB3, NRXN3, IHO1, PIK3R3, MRPS27, DAZAP1, DNAJC7, ATP6V1B2, FSTL5, STOM, RALGPS1, DPH3,
ACVR2A, ZBTB20, TBL1XR1, SF3A1, B3GALNT2, SLX4, ISOC1, CALCR, TRAPPC2, NUP58, DLGAP1, BSN, ITGAV, BCL11B, RRN3, HACD3, FBN1, APTX, FAM131B, ZIC3, ELAVL1, BCL2L1, BPIFC, GAPVD1, ACSL3,
EIF1B, C1orf174, ZBTB41, DNAJA2, LIFR, SSH1, HOXB4, MED26, SLITRK2, NPNT, NDN, ZIC2, PTPRK, YWHAQ, CYFIP2, TMED10, SDC3, ERBB4, PPP2CA, PTPRR, ZFP36L2, TPD52L1, SOX5, PROK2, ZYG11B,
MED13L, NKRF, ZC3H6, CBLL1, CCNYL1, HMG20A, ZNF485, ADAMTS19, THAP6, CAMLG, GRID1, SLC10A2, NAA15, ZNF652, SYN2, NLGN4Y, C1orf52, HNRNPH1, IER5L, CPSF6, EEA1, PAK1, IMPACT, PHAF1, HNRNPU,
PDE7B, MARCHF5, MAP3K13, DNA2, GFRA1, SMARCAD1, PFN2, TNFSF4, LIN7C, AAK1, WEE1, CRACD, OPN5, HNRNPUL2, ATXN10, VCPIP1, LIMS1, SYNPO2L, KRT77, MAP3K21, PHF2, DNM1L, HIGD1A, KCTD15, PSMA5,
LCOR, ZNF618, CDK14, CBFA2T2, KAT7, SPTLC1, SYT13, VCAN, HNF4G, TNFRSF19, NSD1, GNL1, TAOK3, CEP68, GLE1, PRDM16, MTMR6, CLIP2, SMCHD1, SRP72, CRISPLD2, EMSY, SETD1B, HDC, TP53RK,
MLLT1, NEK7, ATP7A, AP1AR, FNDC5, TREML2, SLC23A2, ZNF182, ILF2, TCF7L2, REV1, SMU1, XIAP, TBC1D32, THNSL1, MESP1, KIF26A, RCOR1, GRIN3A, FA2H, PPP4R4, RPRD1A, ZFAND3, EIF4H, CDV3,
PAK6, CPS1, CDADC1, SAMTOR, SLC39A9, GNL3, ABCA13, CHN2, MARK3, KAT6B, DEPDC5, SLC24A4, CWC22, ARHGAP5, HMGN2, FUT9, CRY2, RAB3GAP2, ATAT1, PTPN14, SEPTIN8, CHD2, TRAF3, ARHGAP29, ZBTB43,
LRCH1, BCL2, VIP, EZH1, PKNOX1, CROT, RNF185, METAP1, MTDH, DIP2C, SMURF1, MTF2, SPATA2, INSM1, RBFOX1, SLC35A4, MYT1L, TAL1, YME1L1, STX1A, PPP1R14C, ZNF292, DHX15, NR2E1, SCHIP1,
NETO1, GATA2, HNRNPA3, PWWP2A, IQCJ-SCHIP1, SNCA, CANX, DMD, FRS2, POLR2M, CNTNAP2, AMOT, COL16A1, CEP20, SPA17, AMER1, PEX13, ADGRG6, NRP1, WBP1L, ABHD17B, ZNF236, STYX, BAZ2A, DNM3,
ZNF585A, USP25, MKLN1, BPNT2, SLC2A3, RNF24, ZSCAN30, PTGER4, SOX21, YPEL1, COL12A1, TENT5A, BDNF, SYT7, LAMTOR3, UTP11, SV2B, RBFOX2, LRATD2, EHF, BEND4, GFPT1, EGR3, ARID4B, SLC9A6,
FAM43A, WASF1, PABIR2, NT5C2, NID2, VAV2, IKZF2, ZMAT3, PPM1A, SH3GLB1, BMP1, BCL2L11, ENY2, PIAS3, ZNF362, PGAP1, SPRY4, SCN5A, DNAJC16, TGFBR3, CDC6, NRL, HOXD13, ARL6IP1, RASGRP1,
ERLEC1, ADGRG4, HYCC2, FAF2, ATP13A3, ABCE1, JAKMIP3, LTN1, PEG3, HNRNPF, ELAPOR1, RNASEL, YWHAB, MLLT10, PREP, VAMP2, SLITRK4, GLS, LUZP2, NHS, ARHGAP32, ZCCHC12, ZNF704, EDN3, CSNK1A1,
ATP6V0B, RBPMS, HSD17B8, PLPPR5, COMMD6, PRTG, NDUFAF7, ATP8A1, DDX42, PPM1H, CALCB, FOXP2, NAV3, TET3, ASCL1, ABHD10, RTN4, METTL2A, ST8SIA3, ZNF260, QTRT2, ASXL2, ZNF280B, WWC3, SCOC,
HNRNPA2B1, CUL5, KRAS, SMARCA5, ZZZ3, STRBP, KDM6A, NLGN4X, PPP3R1, NEURL1, SPRY2, RASGRF1, TCF24, SGCZ, CSK, CRTC1, RNF8, CAMK2D, YAF2, NUDT10, TP53INP1, EN2, HS3ST5, CLTC, ADAMTSL1,
CXADR, ACSL4, LONRF2, PCSK1, PDE10A, HSPH1, WDR33, TLE3, TSLP, ARID4A, TRAPPC10, ZEB2, ST3GAL3, RADX, PITPNA, TFAP2A, CDK17, MAGEL2, MARCKSL1, RB1CC1, ZNF286B, FOXO3, MARCHF1, OPRL1, ARNT2,
SESTD1, SHROOM3, HNRNPC, UBE2N, PSD3, ZFTA, CYB5B, PCBP2, LRRC8B, RAD23B, PPP3CA, SUB1, AMOTL2, SHISA6, DCAF10, BOLL, ZBTB44, GOSR1, DCP1A, METTL4, HDAC4, ARID2, PPP2R2C, ZNF609, CELF1,
UTY, ITK, ILF3, BNC2, CPNE8, AUTS2, ZNF512, MACROD2, STAG2, ZNF286A, FAM110B, RIC1, RRAGD, GAS1, ZNF207, SIRPA, RAB6B, ATAD2B, SOX6, PDXK, TRIB2, CDK13, AP2B1, NRIP1, SAR1A,
ZFHX4, PCYT1B, MRPS25, RERE, USP46, FBXO45, SSR1, GLI3, BCLAF3, STK4, SHC3, CLASP2, XPR1, WDR26, RETREG3, ZCCHC3, NUS1, KIAA0513, CALCRL, GOLPH3, GPRIN1, AGFG1, HOXB9, CTBP2, FAM107B,
KCNQ5, TGFBR1, SRGAP1, HLF, TANC2, LEMD3, HECTD4, FAM53B, MIER1, BTG1, BACE1, PKIA, VAPA, NEXMIF, MPZL1, SCARB2, PBX1, RAB11FIP4, DPY19L4, SCNN1G, GPR82, RIF1, ZCCHC24, TTC28, PACSIN1,
DCC, PAQR5, WASF3, TSHZ2, FOXO1, HES5, DELE1, SOBP, MYORG, NOVA1, MEX3C, TFDP2, NCALD, ADCYAP1R1, SH3BGRL2, GPR155, PRKCE, PRR3, SEC62, TCF4, SEMA6B, CREBZF, STIM2, DUSP16, RPGRIP1L,
VPS41, SNX20, RIMS1, ITPRIPL2, NSD2, PPIF, NCOA3, DENND5B, MATR3, CACNA1E, ZNF516, TTC33, KLF12, ZNF512B, SLC22A23, SPRED1, NRARP, ERMN, HPCAL4, PALM2AKAP2, CXCR1, STRN, BTBD7, GLIS3, RNF14,
TAOK1, ZMIZ1, DNAJC6, MYO6, CSRNP3, ZDHHC3, KCNC1, NEDD4L, NFIB, CREB1, USP31, PRP4K, RASSF2, ITGB3, PTPRB, ANKRD28, DCP2, RUNX1T1, UBFD1, RORA, MARCHF3, TENT4B, GABRB2, SMAD2, LDLRAD4,
TEAD1, PCYOX1, GPR180, FOXN3, LARP4, RLIM, GATAD2B, ETV6, TNRC6B, PPM1E, HES2, UNC5C, CELF2, ABHD2, SLC25A36

Gene set: hsa-miR-513b
Link: http://www.targetscan.org/cgi-bin/targetscan/vert_70/targetscan.cgi?mirg=hsa-miR-513b
